Organism: Candida dubliniensis CD36
Source: Gene Ontology annotations
Aspect: biological process
Evidence codes: IEA electronic annotation

Genes annotated directly (3):
- ABC1 (protein kinase): acts upstream of or within, IEA
- CD36_15100 (uncharacterized protein): acts upstream of or within, IEA
- CD36_70510: acts upstream of or within, IEA

GO term: ubiquinone biosynthetic process
The chemical reactions and pathways resulting in the formation of ubiquinone, a lipid-soluble electron-transporting coenzyme.
Identifier: GO:0006744
Synonyms: coenzyme Q biosynthesis; coenzyme Q biosynthetic process; ubiquinone anabolism; ubiquinone biosynthesis; ubiquinone formation; ubiquinone synthesis
Parent terms: is a ubiquinone metabolic process; is a quinone biosynthetic process
